Organism: Homo sapiens
Source: miEAA, KEGG mature

microRNAs (1653):
hsa-let-7a-2-3p, hsa-let-7a-3p, hsa-let-7a-5p, hsa-let-7b-3p, hsa-let-7b-5p, hsa-let-7c-3p, hsa-let-7c-5p, hsa-let-7d-5p, hsa-let-7e-5p, hsa-let-7f-1-3p, hsa-let-7f-2-3p, hsa-let-7f-5p, hsa-let-7g-3p, hsa-let-7g-5p, hsa-let-7i-5p, hsa-miR-1-3p, hsa-miR-1-5p, hsa-miR-100-3p, hsa-miR-100-5p, hsa-miR-101-3p, hsa-miR-103a-2-5p, hsa-miR-103a-3p, hsa-miR-103b, hsa-miR-105-5p, hsa-miR-106a-3p,
hsa-miR-106a-5p, hsa-miR-106b-3p, hsa-miR-106b-5p, hsa-miR-107, hsa-miR-10a-5p, hsa-miR-10b-5p, hsa-miR-1178-5p, hsa-miR-1179, hsa-miR-1182, hsa-miR-1185-1-3p, hsa-miR-1185-2-3p, hsa-miR-1185-5p, hsa-miR-1193, hsa-miR-1197, hsa-miR-1199-3p, hsa-miR-1202, hsa-miR-1205, hsa-miR-1206, hsa-miR-1207-3p, hsa-miR-1207-5p, hsa-miR-122-3p, hsa-miR-122-5p, hsa-miR-1225-3p, hsa-miR-1227-3p, hsa-miR-1228-3p,
hsa-miR-1229-3p, hsa-miR-122b-3p, hsa-miR-122b-5p, hsa-miR-1233-3p, hsa-miR-1233-5p, hsa-miR-1234-3p, hsa-miR-1236-3p, hsa-miR-1237-5p, hsa-miR-124-3p, hsa-miR-124-5p, hsa-miR-1243, hsa-miR-1245b-3p, hsa-miR-1246, hsa-miR-1247-3p, hsa-miR-1248, hsa-miR-1249-5p, hsa-miR-1250-3p, hsa-miR-1251-3p, hsa-miR-1251-5p, hsa-miR-1253, hsa-miR-1255a, hsa-miR-1255b-5p, hsa-miR-1257, hsa-miR-1258, hsa-miR-125a-3p,
hsa-miR-125a-5p, hsa-miR-125b-1-3p, hsa-miR-125b-5p, hsa-miR-126-3p, hsa-miR-126-5p, hsa-miR-1260a, hsa-miR-1260b, hsa-miR-1261, hsa-miR-1262, hsa-miR-1264, hsa-miR-1265, hsa-miR-1266-3p, hsa-miR-1267, hsa-miR-1271-5p, hsa-miR-1272, hsa-miR-1273h-5p, hsa-miR-1276, hsa-miR-1277-5p, hsa-miR-128-1-5p, hsa-miR-128-3p, hsa-miR-1281, hsa-miR-1284, hsa-miR-1285-3p, hsa-miR-1287-3p, hsa-miR-1287-5p,
hsa-miR-1288-3p, hsa-miR-1288-5p, hsa-miR-1289, hsa-miR-129-2-3p, hsa-miR-129-5p, hsa-miR-1292-3p, hsa-miR-1293, hsa-miR-1294, hsa-miR-1295b-5p, hsa-miR-1296-3p, hsa-miR-1296-5p, hsa-miR-1297, hsa-miR-1298-5p, hsa-miR-1299, hsa-miR-1303, hsa-miR-1304-3p, hsa-miR-1304-5p, hsa-miR-1305, hsa-miR-1306-3p, hsa-miR-1306-5p, hsa-miR-1307-3p, hsa-miR-130a-3p, hsa-miR-130a-5p, hsa-miR-130b-3p, hsa-miR-130b-5p,
hsa-miR-132-3p, hsa-miR-1321, hsa-miR-1322, hsa-miR-1324, hsa-miR-133a-3p, hsa-miR-133b, hsa-miR-134-3p, hsa-miR-134-5p, hsa-miR-1343-3p, hsa-miR-1343-5p, hsa-miR-135a-5p, hsa-miR-135b-3p, hsa-miR-135b-5p, hsa-miR-136-3p, hsa-miR-136-5p, hsa-miR-137-3p, hsa-miR-138-5p, hsa-miR-139-3p, hsa-miR-139-5p, hsa-miR-140-3p, hsa-miR-140-5p, hsa-miR-141-3p, hsa-miR-142-3p, hsa-miR-142-5p, hsa-miR-143-3p,
hsa-miR-143-5p, hsa-miR-144-3p, hsa-miR-144-5p, hsa-miR-145-3p, hsa-miR-145-5p, hsa-miR-1468-3p, hsa-miR-146a-5p, hsa-miR-146b-5p, hsa-miR-1471, hsa-miR-147a, hsa-miR-147b-3p, hsa-miR-148a-3p, hsa-miR-148a-5p, hsa-miR-148b-3p, hsa-miR-149-3p, hsa-miR-149-5p, hsa-miR-150-3p, hsa-miR-150-5p, hsa-miR-151a-3p, hsa-miR-151a-5p, hsa-miR-151b, hsa-miR-152-3p, hsa-miR-153-3p, hsa-miR-153-5p, hsa-miR-1537-5p,
hsa-miR-155-3p, hsa-miR-155-5p, hsa-miR-15a-3p, hsa-miR-15a-5p, hsa-miR-15b-3p, hsa-miR-15b-5p, hsa-miR-16-1-3p, hsa-miR-16-2-3p, hsa-miR-16-5p, hsa-miR-17-3p, hsa-miR-17-5p, hsa-miR-181a-2-3p, hsa-miR-181a-5p, hsa-miR-181b-5p, hsa-miR-181c-5p, hsa-miR-181d-5p, hsa-miR-182-5p, hsa-miR-1825, hsa-miR-1827, hsa-miR-183-3p, hsa-miR-183-5p, hsa-miR-184, hsa-miR-185-3p, hsa-miR-185-5p, hsa-miR-186-3p,
hsa-miR-186-5p, hsa-miR-187-5p, hsa-miR-188-3p, hsa-miR-188-5p, hsa-miR-18a-3p, hsa-miR-18a-5p, hsa-miR-18b-5p, hsa-miR-1908-5p, hsa-miR-1909-3p, hsa-miR-1909-5p, hsa-miR-190a-3p, hsa-miR-190a-5p, hsa-miR-190b-5p, hsa-miR-191-5p, hsa-miR-1910-3p, hsa-miR-1910-5p, hsa-miR-1911-3p, hsa-miR-1912-3p, hsa-miR-1913, hsa-miR-1914-3p, hsa-miR-1915-3p, hsa-miR-1915-5p, hsa-miR-192-3p, hsa-miR-192-5p, hsa-miR-193a-3p,
hsa-miR-193a-5p, hsa-miR-193b-3p, hsa-miR-193b-5p, hsa-miR-194-3p, hsa-miR-194-5p, hsa-miR-195-3p, hsa-miR-195-5p, hsa-miR-196a-3p, hsa-miR-196a-5p, hsa-miR-196b-5p, hsa-miR-197-3p, hsa-miR-197-5p, hsa-miR-1972, hsa-miR-1976, hsa-miR-198, hsa-miR-199a-3p, hsa-miR-199a-5p, hsa-miR-199b-3p, hsa-miR-199b-5p, hsa-miR-19a-3p, hsa-miR-19b-1-5p, hsa-miR-19b-2-5p, hsa-miR-19b-3p, hsa-miR-200a-3p, hsa-miR-200a-5p,
hsa-miR-200b-3p, hsa-miR-200b-5p, hsa-miR-200c-3p, hsa-miR-200c-5p, hsa-miR-202-3p, hsa-miR-203a-3p, hsa-miR-203a-5p, hsa-miR-204-3p, hsa-miR-204-5p, hsa-miR-205-5p, hsa-miR-2054, hsa-miR-206, hsa-miR-208a-3p, hsa-miR-208b-3p, hsa-miR-20a-3p, hsa-miR-20a-5p, hsa-miR-20b-3p, hsa-miR-20b-5p, hsa-miR-21-3p, hsa-miR-21-5p, hsa-miR-210-3p, hsa-miR-211-3p, hsa-miR-211-5p, hsa-miR-2110, hsa-miR-2114-5p,
hsa-miR-2115-3p, hsa-miR-2115-5p, hsa-miR-2116-3p, hsa-miR-2117, hsa-miR-212-3p, hsa-miR-212-5p, hsa-miR-214-3p, hsa-miR-214-5p, hsa-miR-215-5p, hsa-miR-216a-5p, hsa-miR-216b-3p, hsa-miR-216b-5p, hsa-miR-217-5p, hsa-miR-218-1-3p, hsa-miR-218-5p, hsa-miR-219a-2-3p, hsa-miR-219b-3p, hsa-miR-219b-5p, hsa-miR-22-3p, hsa-miR-221-3p, hsa-miR-221-5p, hsa-miR-222-3p, hsa-miR-222-5p, hsa-miR-223-3p, hsa-miR-223-5p,
hsa-miR-224-3p, hsa-miR-224-5p, hsa-miR-2276-3p, hsa-miR-2277-3p, hsa-miR-2355-5p, hsa-miR-2392, hsa-miR-23a-3p, hsa-miR-23a-5p, hsa-miR-23b-3p, hsa-miR-23b-5p, hsa-miR-24-2-5p, hsa-miR-24-3p, hsa-miR-2467-3p, hsa-miR-2467-5p, hsa-miR-25-3p, hsa-miR-25-5p, hsa-miR-2681-5p, hsa-miR-2682-3p, hsa-miR-2682-5p, hsa-miR-26a-1-3p, hsa-miR-26a-2-3p, hsa-miR-26a-5p, hsa-miR-26b-5p, hsa-miR-27a-3p, hsa-miR-27a-5p,
hsa-miR-28-3p, hsa-miR-28-5p, hsa-miR-2861, hsa-miR-2909, hsa-miR-296-3p, hsa-miR-297, hsa-miR-298, hsa-miR-299-5p, hsa-miR-29a-3p, hsa-miR-29a-5p, hsa-miR-29b-1-5p, hsa-miR-29b-3p, hsa-miR-29c-3p, hsa-miR-300, hsa-miR-301a-3p, hsa-miR-301a-5p, hsa-miR-301b-3p, hsa-miR-301b-5p, hsa-miR-302a-3p, hsa-miR-302a-5p, hsa-miR-302b-3p, hsa-miR-302b-5p, hsa-miR-302c-3p, hsa-miR-302c-5p, hsa-miR-302d-3p,
hsa-miR-302d-5p, hsa-miR-302e, hsa-miR-302f, hsa-miR-3064-3p, hsa-miR-3065-5p, hsa-miR-30a-3p, hsa-miR-30a-5p, hsa-miR-30b-3p, hsa-miR-30b-5p, hsa-miR-30c-1-3p, hsa-miR-30c-2-3p, hsa-miR-30c-5p, hsa-miR-30d-3p, hsa-miR-30d-5p, hsa-miR-30e-3p, hsa-miR-30e-5p, hsa-miR-31-3p, hsa-miR-31-5p, hsa-miR-3116, hsa-miR-3120-3p, hsa-miR-3121-5p, hsa-miR-3122, hsa-miR-3123, hsa-miR-3124-3p, hsa-miR-3125,
hsa-miR-3126-5p, hsa-miR-3127-3p, hsa-miR-3128, hsa-miR-3129-5p, hsa-miR-3130-5p, hsa-miR-3132, hsa-miR-3133, hsa-miR-3134, hsa-miR-3135a, hsa-miR-3135b, hsa-miR-3137, hsa-miR-3138, hsa-miR-3139, hsa-miR-3140-3p, hsa-miR-3140-5p, hsa-miR-3144-3p, hsa-miR-3145-5p, hsa-miR-3147, hsa-miR-3148, hsa-miR-3150a-3p, hsa-miR-3150b-3p, hsa-miR-3152-3p, hsa-miR-3152-5p, hsa-miR-3153, hsa-miR-3154,
hsa-miR-3156-3p, hsa-miR-3156-5p, hsa-miR-3157-5p, hsa-miR-3158-3p, hsa-miR-3158-5p, hsa-miR-3159, hsa-miR-3160-3p, hsa-miR-3161, hsa-miR-3162-3p, hsa-miR-3162-5p, hsa-miR-3163, hsa-miR-3164, hsa-miR-3165, hsa-miR-3169, hsa-miR-3170, hsa-miR-3171, hsa-miR-3173-3p, hsa-miR-3175, hsa-miR-3176, hsa-miR-3178, hsa-miR-3179, hsa-miR-3180, hsa-miR-3180-3p, hsa-miR-3180-5p, hsa-miR-3184-5p,
hsa-miR-3185, hsa-miR-3187-3p, hsa-miR-3187-5p, hsa-miR-3188, hsa-miR-3189-3p, hsa-miR-3189-5p, hsa-miR-3190-3p, hsa-miR-3190-5p, hsa-miR-3191-3p, hsa-miR-3191-5p, hsa-miR-3194-3p, hsa-miR-3196, hsa-miR-32-3p, hsa-miR-32-5p, hsa-miR-3201, hsa-miR-3202, hsa-miR-320a-3p, hsa-miR-320b, hsa-miR-320c, hsa-miR-320d, hsa-miR-320e, hsa-miR-323a-3p, hsa-miR-323a-5p, hsa-miR-323b-3p, hsa-miR-324-3p,
hsa-miR-324-5p, hsa-miR-326, hsa-miR-328-5p, hsa-miR-329-3p, hsa-miR-329-5p, hsa-miR-330-3p, hsa-miR-330-5p, hsa-miR-331-3p, hsa-miR-331-5p, hsa-miR-335-3p, hsa-miR-335-5p, hsa-miR-338-3p, hsa-miR-338-5p, hsa-miR-339-3p, hsa-miR-33a-3p, hsa-miR-33a-5p, hsa-miR-33b-3p, hsa-miR-33b-5p, hsa-miR-340-5p, hsa-miR-342-3p, hsa-miR-342-5p, hsa-miR-345-3p, hsa-miR-345-5p, hsa-miR-346, hsa-miR-34a-3p,
hsa-miR-34a-5p, hsa-miR-34b-3p, hsa-miR-34b-5p, hsa-miR-34c-3p, hsa-miR-34c-5p, hsa-miR-3529-3p, hsa-miR-3605-5p, hsa-miR-3606-3p, hsa-miR-3606-5p, hsa-miR-3609, hsa-miR-361-3p, hsa-miR-361-5p, hsa-miR-3611, hsa-miR-3612, hsa-miR-3613-3p, hsa-miR-3613-5p, hsa-miR-3614-5p, hsa-miR-3616-3p, hsa-miR-3616-5p, hsa-miR-3617-5p, hsa-miR-3619-3p, hsa-miR-3619-5p, hsa-miR-362-3p, hsa-miR-362-5p, hsa-miR-3620-3p,
hsa-miR-3622a-3p, hsa-miR-3622a-5p, hsa-miR-3622b-3p, hsa-miR-3622b-5p, hsa-miR-363-3p, hsa-miR-363-5p, hsa-miR-3648, hsa-miR-3652, hsa-miR-3657, hsa-miR-3658, hsa-miR-3659, hsa-miR-365a-3p, hsa-miR-365b-3p, hsa-miR-3661, hsa-miR-3663-3p, hsa-miR-3663-5p, hsa-miR-3664-3p, hsa-miR-3664-5p, hsa-miR-3665, hsa-miR-3666, hsa-miR-3668, hsa-miR-367-3p, hsa-miR-367-5p, hsa-miR-3671, hsa-miR-3672,
hsa-miR-3678-3p, hsa-miR-3678-5p, hsa-miR-3679-3p, hsa-miR-3679-5p, hsa-miR-3680-3p, hsa-miR-3682-3p, hsa-miR-3685, hsa-miR-3688-5p, hsa-miR-3689a-3p, hsa-miR-3689b-3p, hsa-miR-3689c, hsa-miR-3689d, hsa-miR-369-3p, hsa-miR-3690, hsa-miR-3692-3p, hsa-miR-370-3p, hsa-miR-370-5p, hsa-miR-3714, hsa-miR-371a-3p, hsa-miR-371a-5p, hsa-miR-371b-5p, hsa-miR-372-3p, hsa-miR-372-5p, hsa-miR-373-3p, hsa-miR-373-5p,
hsa-miR-374a-3p, hsa-miR-374a-5p, hsa-miR-374b-5p, hsa-miR-375-3p, hsa-miR-376a-3p, hsa-miR-376a-5p, hsa-miR-376b-3p, hsa-miR-376c-3p, hsa-miR-377-3p, hsa-miR-377-5p, hsa-miR-378a-3p, hsa-miR-378a-5p, hsa-miR-378b, hsa-miR-378c, hsa-miR-378d, hsa-miR-378e, hsa-miR-378f, hsa-miR-378h, hsa-miR-378i, hsa-miR-378j, hsa-miR-379-3p, hsa-miR-379-5p, hsa-miR-380-5p, hsa-miR-381-3p, hsa-miR-382-3p,
hsa-miR-382-5p, hsa-miR-383-3p, hsa-miR-383-5p, hsa-miR-384, hsa-miR-3907, hsa-miR-3909, hsa-miR-3910, hsa-miR-3911, hsa-miR-3912-5p, hsa-miR-3913-5p, hsa-miR-3915, hsa-miR-3916, hsa-miR-3918, hsa-miR-3919, hsa-miR-3922-3p, hsa-miR-3922-5p, hsa-miR-3924, hsa-miR-3925-5p, hsa-miR-3926, hsa-miR-3927-3p, hsa-miR-3928-3p, hsa-miR-3929, hsa-miR-3934-5p, hsa-miR-3937, hsa-miR-3940-3p,
hsa-miR-3940-5p, hsa-miR-3941, hsa-miR-3960, hsa-miR-3972, hsa-miR-3973, hsa-miR-3975, hsa-miR-3976, hsa-miR-409-3p, hsa-miR-410-3p, hsa-miR-412-3p, hsa-miR-421, hsa-miR-422a, hsa-miR-423-3p, hsa-miR-423-5p, hsa-miR-424-5p, hsa-miR-425-5p, hsa-miR-4252, hsa-miR-4254, hsa-miR-4255, hsa-miR-4256, hsa-miR-4257, hsa-miR-4258, hsa-miR-4259, hsa-miR-4260, hsa-miR-4261,
hsa-miR-4264, hsa-miR-4265, hsa-miR-4266, hsa-miR-4267, hsa-miR-4268, hsa-miR-4269, hsa-miR-4270, hsa-miR-4271, hsa-miR-4272, hsa-miR-4273, hsa-miR-4274, hsa-miR-4276, hsa-miR-4277, hsa-miR-4278, hsa-miR-4279, hsa-miR-4281, hsa-miR-4282, hsa-miR-4283, hsa-miR-4284, hsa-miR-4286, hsa-miR-4287, hsa-miR-4289, hsa-miR-429, hsa-miR-4290, hsa-miR-4291,
hsa-miR-4292, hsa-miR-4294, hsa-miR-4295, hsa-miR-4296, hsa-miR-4300, hsa-miR-4302, hsa-miR-4306, hsa-miR-4307, hsa-miR-4308, hsa-miR-431-5p, hsa-miR-4310, hsa-miR-4311, hsa-miR-4312, hsa-miR-4313, hsa-miR-4314, hsa-miR-4316, hsa-miR-4317, hsa-miR-4318, hsa-miR-432-3p, hsa-miR-4320, hsa-miR-4322, hsa-miR-4325, hsa-miR-4326, hsa-miR-4328, hsa-miR-4329,
hsa-miR-4418, hsa-miR-4421, hsa-miR-4423-3p, hsa-miR-4423-5p, hsa-miR-4424, hsa-miR-4425, hsa-miR-4426, hsa-miR-4428, hsa-miR-4429, hsa-miR-4430, hsa-miR-4432, hsa-miR-4433a-3p, hsa-miR-4433b-3p, hsa-miR-4434, hsa-miR-4435, hsa-miR-4436a, hsa-miR-4436b-3p, hsa-miR-4438, hsa-miR-4441, hsa-miR-4446-3p, hsa-miR-4447, hsa-miR-4450, hsa-miR-4451, hsa-miR-4452, hsa-miR-4453,
hsa-miR-4455, hsa-miR-4456, hsa-miR-4457, hsa-miR-4458, hsa-miR-4463, hsa-miR-4464, hsa-miR-4465, hsa-miR-4467, hsa-miR-4468, hsa-miR-4472, hsa-miR-4474-5p, hsa-miR-4477a, hsa-miR-4478, hsa-miR-448, hsa-miR-4480, hsa-miR-4481, hsa-miR-4482-5p, hsa-miR-4483, hsa-miR-4484, hsa-miR-4485-5p, hsa-miR-4487, hsa-miR-4488, hsa-miR-4491, hsa-miR-4492, hsa-miR-4493,
hsa-miR-4496, hsa-miR-4498, hsa-miR-449a, hsa-miR-449b-3p, hsa-miR-449b-5p, hsa-miR-449c-5p, hsa-miR-4500, hsa-miR-4504, hsa-miR-4505, hsa-miR-4506, hsa-miR-4507, hsa-miR-450a-1-3p, hsa-miR-450a-2-3p, hsa-miR-450b-3p, hsa-miR-450b-5p, hsa-miR-4510, hsa-miR-4511, hsa-miR-4512, hsa-miR-4516, hsa-miR-4517, hsa-miR-4519, hsa-miR-451a, hsa-miR-451b, hsa-miR-452-5p, hsa-miR-4520-3p,
hsa-miR-4521, hsa-miR-4524a-3p, hsa-miR-4524a-5p, hsa-miR-4524b-3p, hsa-miR-4524b-5p, hsa-miR-4527, hsa-miR-4529-5p, hsa-miR-4530, hsa-miR-4531, hsa-miR-4533, hsa-miR-4534, hsa-miR-4537, hsa-miR-4538, hsa-miR-454-3p, hsa-miR-455-3p, hsa-miR-455-5p, hsa-miR-4632-5p, hsa-miR-4633-3p, hsa-miR-4638-3p, hsa-miR-4638-5p, hsa-miR-4639-3p, hsa-miR-4640-5p, hsa-miR-4642, hsa-miR-4643, hsa-miR-4644,
hsa-miR-4645-3p, hsa-miR-4645-5p, hsa-miR-4646-5p, hsa-miR-4647, hsa-miR-4648, hsa-miR-4649-3p, hsa-miR-4650-3p, hsa-miR-4650-5p, hsa-miR-4651, hsa-miR-4652-3p, hsa-miR-4653-3p, hsa-miR-4654, hsa-miR-4657, hsa-miR-4658, hsa-miR-4659a-3p, hsa-miR-4659b-3p, hsa-miR-466, hsa-miR-4662a-5p, hsa-miR-4662b, hsa-miR-4664-5p, hsa-miR-4666a-3p, hsa-miR-4666a-5p, hsa-miR-4666b, hsa-miR-4667-3p, hsa-miR-4667-5p,
hsa-miR-4668-5p, hsa-miR-4669, hsa-miR-4670-3p, hsa-miR-4672, hsa-miR-4673, hsa-miR-4676-3p, hsa-miR-4676-5p, hsa-miR-4677-3p, hsa-miR-4677-5p, hsa-miR-4678, hsa-miR-4680-3p, hsa-miR-4680-5p, hsa-miR-4681, hsa-miR-4682, hsa-miR-4684-5p, hsa-miR-4685-3p, hsa-miR-4685-5p, hsa-miR-4689, hsa-miR-4690-3p, hsa-miR-4691-3p, hsa-miR-4691-5p, hsa-miR-4693-3p, hsa-miR-4693-5p, hsa-miR-4694-3p, hsa-miR-4694-5p,
hsa-miR-4695-3p, hsa-miR-4695-5p, hsa-miR-4697-3p, hsa-miR-4697-5p, hsa-miR-4698, hsa-miR-4699-3p, hsa-miR-4700-3p, hsa-miR-4700-5p, hsa-miR-4701-3p, hsa-miR-4701-5p, hsa-miR-4705, hsa-miR-4707-3p, hsa-miR-4708-5p, hsa-miR-4709-3p, hsa-miR-4709-5p, hsa-miR-4710, hsa-miR-4711-3p, hsa-miR-4711-5p, hsa-miR-4713-5p, hsa-miR-4714-5p, hsa-miR-4715-3p, hsa-miR-4715-5p, hsa-miR-4716-3p, hsa-miR-4716-5p, hsa-miR-4717-3p,
hsa-miR-4717-5p, hsa-miR-4718, hsa-miR-4719, hsa-miR-4720-3p, hsa-miR-4720-5p, hsa-miR-4721, hsa-miR-4722-3p, hsa-miR-4722-5p, hsa-miR-4723-5p, hsa-miR-4724-3p, hsa-miR-4724-5p, hsa-miR-4725-3p, hsa-miR-4725-5p, hsa-miR-4726-3p, hsa-miR-4726-5p, hsa-miR-4728-5p, hsa-miR-4729, hsa-miR-4731-3p, hsa-miR-4731-5p, hsa-miR-4732-3p, hsa-miR-4732-5p, hsa-miR-4734, hsa-miR-4735-3p, hsa-miR-4736, hsa-miR-4739,
hsa-miR-4740-3p, hsa-miR-4742-3p, hsa-miR-4742-5p, hsa-miR-4743-3p, hsa-miR-4745-5p, hsa-miR-4746-3p, hsa-miR-4747-5p, hsa-miR-4748, hsa-miR-4749-3p, hsa-miR-4750-3p, hsa-miR-4753-3p, hsa-miR-4753-5p, hsa-miR-4755-3p, hsa-miR-4756-3p, hsa-miR-4756-5p, hsa-miR-4757-3p, hsa-miR-4757-5p, hsa-miR-4758-3p, hsa-miR-4761-5p, hsa-miR-4762-5p, hsa-miR-4763-3p, hsa-miR-4763-5p, hsa-miR-4764-5p, hsa-miR-4766-5p, hsa-miR-4768-3p,
hsa-miR-4769-3p, hsa-miR-4769-5p, hsa-miR-4770, hsa-miR-4772-3p, hsa-miR-4772-5p, hsa-miR-4773, hsa-miR-4774-3p, hsa-miR-4776-5p, hsa-miR-4778-3p, hsa-miR-4778-5p, hsa-miR-4779, hsa-miR-4781-3p, hsa-miR-4782-3p, hsa-miR-4782-5p, hsa-miR-4784, hsa-miR-4786-5p, hsa-miR-4789-3p, hsa-miR-4789-5p, hsa-miR-4790-3p, hsa-miR-4790-5p, hsa-miR-4791, hsa-miR-4793-3p, hsa-miR-4793-5p, hsa-miR-4795-5p, hsa-miR-4796-3p,
hsa-miR-4797-3p, hsa-miR-4797-5p, hsa-miR-4799-3p, hsa-miR-4801, hsa-miR-4803, hsa-miR-4804-3p, hsa-miR-4804-5p, hsa-miR-483-3p, hsa-miR-483-5p, hsa-miR-484, hsa-miR-485-5p, hsa-miR-486-3p, hsa-miR-486-5p, hsa-miR-487a-3p, hsa-miR-487b-3p, hsa-miR-488-5p, hsa-miR-490-3p, hsa-miR-490-5p, hsa-miR-491-3p, hsa-miR-491-5p, hsa-miR-492, hsa-miR-493-5p, hsa-miR-494-3p, hsa-miR-494-5p, hsa-miR-495-3p,
hsa-miR-495-5p, hsa-miR-496, hsa-miR-497-5p, hsa-miR-498-5p, hsa-miR-4999-5p, hsa-miR-499a-5p, hsa-miR-5000-3p, hsa-miR-5001-3p, hsa-miR-5001-5p, hsa-miR-5002-3p, hsa-miR-5003-5p, hsa-miR-5004-3p, hsa-miR-5006-5p, hsa-miR-5007-5p, hsa-miR-5008-5p, hsa-miR-5009-3p, hsa-miR-500a-3p, hsa-miR-500b-3p, hsa-miR-500b-5p, hsa-miR-501-3p, hsa-miR-5010-3p, hsa-miR-5011-3p, hsa-miR-5011-5p, hsa-miR-502-3p, hsa-miR-502-5p,
hsa-miR-503-5p, hsa-miR-504-3p, hsa-miR-504-5p, hsa-miR-505-3p, hsa-miR-505-5p, hsa-miR-506-3p, hsa-miR-506-5p, hsa-miR-507, hsa-miR-508-3p, hsa-miR-508-5p, hsa-miR-5087, hsa-miR-5088-3p, hsa-miR-5088-5p, hsa-miR-5089-3p, hsa-miR-5089-5p, hsa-miR-509-3-5p, hsa-miR-509-3p, hsa-miR-509-5p, hsa-miR-5091, hsa-miR-5093, hsa-miR-510-5p, hsa-miR-511-3p, hsa-miR-512-3p, hsa-miR-512-5p, hsa-miR-513a-3p,
hsa-miR-513a-5p, hsa-miR-513b-3p, hsa-miR-513b-5p, hsa-miR-513c-3p, hsa-miR-513c-5p, hsa-miR-514b-5p, hsa-miR-515-3p, hsa-miR-516a-5p, hsa-miR-516b-5p, hsa-miR-5186, hsa-miR-5189-5p, hsa-miR-518c-3p, hsa-miR-518c-5p, hsa-miR-5191, hsa-miR-5193, hsa-miR-5194, hsa-miR-5195-3p, hsa-miR-5196-3p, hsa-miR-5196-5p, hsa-miR-5197-3p, hsa-miR-5197-5p, hsa-miR-519a-3p, hsa-miR-519b-3p, hsa-miR-519c-3p, hsa-miR-519d-3p,
hsa-miR-519e-3p, hsa-miR-520a-3p, hsa-miR-520a-5p, hsa-miR-520b-3p, hsa-miR-520c-3p, hsa-miR-520d-3p, hsa-miR-520d-5p, hsa-miR-520e-3p, hsa-miR-520f-3p, hsa-miR-520g-3p, hsa-miR-520h, hsa-miR-522-3p, hsa-miR-524-5p, hsa-miR-525-5p, hsa-miR-526b-3p, hsa-miR-532-3p, hsa-miR-539-5p, hsa-miR-541-5p, hsa-miR-542-3p, hsa-miR-543, hsa-miR-544a, hsa-miR-544b, hsa-miR-545-3p, hsa-miR-545-5p, hsa-miR-548a-3p,
hsa-miR-548a-5p, hsa-miR-548aa, hsa-miR-548ab, hsa-miR-548ac, hsa-miR-548ad-5p, hsa-miR-548ae-3p, hsa-miR-548ae-5p, hsa-miR-548ag, hsa-miR-548ah-3p, hsa-miR-548ah-5p, hsa-miR-548ai, hsa-miR-548aj-3p, hsa-miR-548aj-5p, hsa-miR-548ak, hsa-miR-548am-3p, hsa-miR-548am-5p, hsa-miR-548an, hsa-miR-548ap-3p, hsa-miR-548ap-5p, hsa-miR-548aq-3p, hsa-miR-548aq-5p, hsa-miR-548ar-3p, hsa-miR-548ar-5p, hsa-miR-548as-3p, hsa-miR-548as-5p,
hsa-miR-548at-5p, hsa-miR-548au-3p, hsa-miR-548au-5p, hsa-miR-548av-3p, hsa-miR-548av-5p, hsa-miR-548aw, hsa-miR-548ay-5p, hsa-miR-548az-3p, hsa-miR-548az-5p, hsa-miR-548b-5p, hsa-miR-548ba, hsa-miR-548bb-3p, hsa-miR-548bb-5p, hsa-miR-548c-3p, hsa-miR-548c-5p, hsa-miR-548d-3p, hsa-miR-548d-5p, hsa-miR-548e-3p, hsa-miR-548e-5p, hsa-miR-548f-3p, hsa-miR-548f-5p, hsa-miR-548g-3p, hsa-miR-548g-5p, hsa-miR-548h-3p, hsa-miR-548h-5p,
hsa-miR-548i, hsa-miR-548j-3p, hsa-miR-548j-5p, hsa-miR-548k, hsa-miR-548l, hsa-miR-548m, hsa-miR-548n, hsa-miR-548o-5p, hsa-miR-548s, hsa-miR-548t-3p, hsa-miR-548t-5p, hsa-miR-548v, hsa-miR-548w, hsa-miR-548x-3p, hsa-miR-548x-5p, hsa-miR-548y, hsa-miR-548z, hsa-miR-550a-3p, hsa-miR-551b-5p, hsa-miR-552-3p, hsa-miR-552-5p, hsa-miR-556-3p, hsa-miR-556-5p, hsa-miR-557, hsa-miR-5571-5p,
hsa-miR-5572, hsa-miR-5579-3p, hsa-miR-5579-5p, hsa-miR-558, hsa-miR-5580-3p, hsa-miR-5581-3p, hsa-miR-5582-5p, hsa-miR-5583-3p, hsa-miR-5584-5p, hsa-miR-5586-3p, hsa-miR-5587-3p, hsa-miR-5587-5p, hsa-miR-5588-3p, hsa-miR-5588-5p, hsa-miR-5589-5p, hsa-miR-559, hsa-miR-5590-3p, hsa-miR-5591-3p, hsa-miR-5591-5p, hsa-miR-561-3p, hsa-miR-561-5p, hsa-miR-562, hsa-miR-563, hsa-miR-564, hsa-miR-567,
hsa-miR-5680, hsa-miR-5681a, hsa-miR-5681b, hsa-miR-5682, hsa-miR-5684, hsa-miR-5685, hsa-miR-5688, hsa-miR-569, hsa-miR-5690, hsa-miR-5691, hsa-miR-5692a, hsa-miR-5692b, hsa-miR-5692c, hsa-miR-5693, hsa-miR-5694, hsa-miR-5696, hsa-miR-5697, hsa-miR-5698, hsa-miR-5699-3p, hsa-miR-5699-5p, hsa-miR-570-3p, hsa-miR-570-5p, hsa-miR-5701, hsa-miR-5702, hsa-miR-5703,
hsa-miR-5706, hsa-miR-572, hsa-miR-573, hsa-miR-5739, hsa-miR-574-3p, hsa-miR-574-5p, hsa-miR-575, hsa-miR-576-3p, hsa-miR-576-5p, hsa-miR-577, hsa-miR-578, hsa-miR-5787, hsa-miR-580-3p, hsa-miR-581, hsa-miR-582-5p, hsa-miR-583, hsa-miR-584-5p, hsa-miR-586, hsa-miR-587, hsa-miR-588, hsa-miR-589-3p, hsa-miR-589-5p, hsa-miR-590-3p, hsa-miR-590-5p, hsa-miR-591,
hsa-miR-593-3p, hsa-miR-593-5p, hsa-miR-595, hsa-miR-596, hsa-miR-599, hsa-miR-603, hsa-miR-605-3p, hsa-miR-605-5p, hsa-miR-6069, hsa-miR-607, hsa-miR-6072, hsa-miR-6073, hsa-miR-6074, hsa-miR-6076, hsa-miR-6077, hsa-miR-608, hsa-miR-6081, hsa-miR-6083, hsa-miR-6086, hsa-miR-6088, hsa-miR-6089, hsa-miR-609, hsa-miR-6090, hsa-miR-612, hsa-miR-6124,
hsa-miR-6126, hsa-miR-6127, hsa-miR-6129, hsa-miR-613, hsa-miR-6130, hsa-miR-6131, hsa-miR-6132, hsa-miR-6133, hsa-miR-6134, hsa-miR-615-3p, hsa-miR-615-5p, hsa-miR-616-3p, hsa-miR-616-5p, hsa-miR-6165, hsa-miR-619-3p, hsa-miR-619-5p, hsa-miR-621, hsa-miR-622, hsa-miR-624-3p, hsa-miR-624-5p, hsa-miR-625-3p, hsa-miR-625-5p, hsa-miR-630, hsa-miR-631, hsa-miR-633,
hsa-miR-636, hsa-miR-637, hsa-miR-638, hsa-miR-639, hsa-miR-640, hsa-miR-641, hsa-miR-642a-3p, hsa-miR-642b-3p, hsa-miR-642b-5p, hsa-miR-644a, hsa-miR-645, hsa-miR-646, hsa-miR-647, hsa-miR-649, hsa-miR-6499-3p, hsa-miR-650, hsa-miR-6500-3p, hsa-miR-6500-5p, hsa-miR-6501-3p, hsa-miR-6501-5p, hsa-miR-6503-3p, hsa-miR-6503-5p, hsa-miR-6504-3p, hsa-miR-6506-5p, hsa-miR-6507-3p,
hsa-miR-6507-5p, hsa-miR-6508-3p, hsa-miR-6509-3p, hsa-miR-651-3p, hsa-miR-6511a-5p, hsa-miR-6511b-5p, hsa-miR-6512-3p, hsa-miR-6512-5p, hsa-miR-6513-3p, hsa-miR-6513-5p, hsa-miR-6514-3p, hsa-miR-6515-3p, hsa-miR-6516-5p, hsa-miR-652-5p, hsa-miR-653-3p, hsa-miR-654-3p, hsa-miR-655-5p, hsa-miR-657, hsa-miR-658, hsa-miR-660-3p, hsa-miR-660-5p, hsa-miR-661, hsa-miR-662, hsa-miR-663a, hsa-miR-664b-5p,
hsa-miR-665, hsa-miR-668-3p, hsa-miR-670-3p, hsa-miR-6715b-5p, hsa-miR-6716-3p, hsa-miR-6720-5p, hsa-miR-6721-5p, hsa-miR-6722-3p, hsa-miR-6726-5p, hsa-miR-6727-3p, hsa-miR-6728-3p, hsa-miR-6728-5p, hsa-miR-6731-5p, hsa-miR-6732-3p, hsa-miR-6732-5p, hsa-miR-6733-3p, hsa-miR-6733-5p, hsa-miR-6734-3p, hsa-miR-6734-5p, hsa-miR-6735-3p, hsa-miR-6735-5p, hsa-miR-6736-5p, hsa-miR-6737-5p, hsa-miR-6738-5p, hsa-miR-6739-3p,
hsa-miR-6739-5p, hsa-miR-6740-5p, hsa-miR-6741-3p, hsa-miR-6742-3p, hsa-miR-6744-3p, hsa-miR-6744-5p, hsa-miR-6745, hsa-miR-6746-5p, hsa-miR-6747-3p, hsa-miR-6747-5p, hsa-miR-6748-3p, hsa-miR-6748-5p, hsa-miR-6749-3p, hsa-miR-6749-5p, hsa-miR-675-5p, hsa-miR-6751-5p, hsa-miR-6752-3p, hsa-miR-6752-5p, hsa-miR-6753-3p, hsa-miR-6753-5p, hsa-miR-6754-3p, hsa-miR-6754-5p, hsa-miR-6755-3p, hsa-miR-6755-5p, hsa-miR-6756-3p,
hsa-miR-6756-5p, hsa-miR-6757-3p, hsa-miR-6758-5p, hsa-miR-6759-5p, hsa-miR-676-5p, hsa-miR-6760-5p, hsa-miR-6761-5p, hsa-miR-6763-5p, hsa-miR-6764-3p, hsa-miR-6764-5p, hsa-miR-6765-3p, hsa-miR-6765-5p, hsa-miR-6766-5p, hsa-miR-6768-3p, hsa-miR-6768-5p, hsa-miR-6769a-3p, hsa-miR-6769a-5p, hsa-miR-6769b-5p, hsa-miR-6770-3p, hsa-miR-6770-5p, hsa-miR-6771-5p, hsa-miR-6776-5p, hsa-miR-6777-3p, hsa-miR-6778-3p, hsa-miR-6778-5p,
hsa-miR-6779-3p, hsa-miR-6779-5p, hsa-miR-6780a-5p, hsa-miR-6780b-5p, hsa-miR-6781-3p, hsa-miR-6782-3p, hsa-miR-6783-3p, hsa-miR-6785-5p, hsa-miR-6787-3p, hsa-miR-6787-5p, hsa-miR-6788-5p, hsa-miR-6790-3p, hsa-miR-6790-5p, hsa-miR-6791-3p, hsa-miR-6791-5p, hsa-miR-6792-3p, hsa-miR-6792-5p, hsa-miR-6793-3p, hsa-miR-6794-5p, hsa-miR-6795-5p, hsa-miR-6796-5p, hsa-miR-6797-3p, hsa-miR-6797-5p, hsa-miR-6798-5p, hsa-miR-6799-5p,
hsa-miR-6800-5p, hsa-miR-6801-5p, hsa-miR-6802-5p, hsa-miR-6803-3p, hsa-miR-6803-5p, hsa-miR-6804-3p, hsa-miR-6804-5p, hsa-miR-6805-3p, hsa-miR-6805-5p, hsa-miR-6807-5p, hsa-miR-6808-3p, hsa-miR-6808-5p, hsa-miR-6809-3p, hsa-miR-6811-5p, hsa-miR-6812-5p, hsa-miR-6814-5p, hsa-miR-6815-5p, hsa-miR-6816-3p, hsa-miR-6816-5p, hsa-miR-6817-3p, hsa-miR-6817-5p, hsa-miR-6818-3p, hsa-miR-6818-5p, hsa-miR-6819-3p, hsa-miR-6819-5p,
hsa-miR-6820-3p, hsa-miR-6821-3p, hsa-miR-6821-5p, hsa-miR-6824-3p, hsa-miR-6825-5p, hsa-miR-6826-5p, hsa-miR-6827-5p, hsa-miR-6828-3p, hsa-miR-6829-3p, hsa-miR-6829-5p, hsa-miR-6830-5p, hsa-miR-6831-5p, hsa-miR-6832-5p, hsa-miR-6833-5p, hsa-miR-6835-5p, hsa-miR-6836-3p, hsa-miR-6836-5p, hsa-miR-6837-5p, hsa-miR-6838-3p, hsa-miR-6838-5p, hsa-miR-6839-5p, hsa-miR-6840-3p, hsa-miR-6841-3p, hsa-miR-6841-5p, hsa-miR-6842-3p,
hsa-miR-6842-5p, hsa-miR-6843-3p, hsa-miR-6846-5p, hsa-miR-6847-3p, hsa-miR-6847-5p, hsa-miR-6848-3p, hsa-miR-6848-5p, hsa-miR-6849-3p, hsa-miR-6851-3p, hsa-miR-6851-5p, hsa-miR-6852-3p, hsa-miR-6852-5p, hsa-miR-6854-5p, hsa-miR-6855-5p, hsa-miR-6856-3p, hsa-miR-6856-5p, hsa-miR-6858-3p, hsa-miR-6858-5p, hsa-miR-6859-5p, hsa-miR-6860, hsa-miR-6864-3p, hsa-miR-6865-5p, hsa-miR-6866-3p, hsa-miR-6866-5p, hsa-miR-6867-5p,
hsa-miR-6868-5p, hsa-miR-6869-5p, hsa-miR-6870-3p, hsa-miR-6870-5p, hsa-miR-6871-3p, hsa-miR-6871-5p, hsa-miR-6872-3p, hsa-miR-6873-3p, hsa-miR-6873-5p, hsa-miR-6874-5p, hsa-miR-6875-3p, hsa-miR-6875-5p, hsa-miR-6877-3p, hsa-miR-6878-3p, hsa-miR-6878-5p, hsa-miR-6879-5p, hsa-miR-6880-5p, hsa-miR-6882-3p, hsa-miR-6882-5p, hsa-miR-6883-3p, hsa-miR-6883-5p, hsa-miR-6884-3p, hsa-miR-6884-5p, hsa-miR-6885-3p, hsa-miR-6885-5p,
hsa-miR-6886-3p, hsa-miR-6887-3p, hsa-miR-6887-5p, hsa-miR-6888-5p, hsa-miR-6889-3p, hsa-miR-6890-3p, hsa-miR-6890-5p, hsa-miR-6891-3p, hsa-miR-6891-5p, hsa-miR-6893-3p, hsa-miR-6893-5p, hsa-miR-6894-3p, hsa-miR-6894-5p, hsa-miR-6895-3p, hsa-miR-6895-5p, hsa-miR-7-1-3p, hsa-miR-7-2-3p, hsa-miR-7-5p, hsa-miR-708-3p, hsa-miR-708-5p, hsa-miR-7106-5p, hsa-miR-7107-3p, hsa-miR-7107-5p, hsa-miR-7109-5p, hsa-miR-711,
hsa-miR-7110-3p, hsa-miR-7110-5p, hsa-miR-7111-5p, hsa-miR-7112-3p, hsa-miR-7113-5p, hsa-miR-7114-5p, hsa-miR-7150, hsa-miR-7151-3p, hsa-miR-7151-5p, hsa-miR-7152-3p, hsa-miR-7152-5p, hsa-miR-7154-3p, hsa-miR-7156-5p, hsa-miR-7157-5p, hsa-miR-7159-5p, hsa-miR-7160-5p, hsa-miR-7162-3p, hsa-miR-718, hsa-miR-744-3p, hsa-miR-744-5p, hsa-miR-7515, hsa-miR-758-3p, hsa-miR-758-5p, hsa-miR-760, hsa-miR-761,
hsa-miR-762, hsa-miR-764, hsa-miR-765, hsa-miR-766-3p, hsa-miR-766-5p, hsa-miR-767-3p, hsa-miR-767-5p, hsa-miR-769-3p, hsa-miR-769-5p, hsa-miR-7702, hsa-miR-7703, hsa-miR-7704, hsa-miR-7705, hsa-miR-7706, hsa-miR-7843-5p, hsa-miR-7844-5p, hsa-miR-7845-5p, hsa-miR-7847-3p, hsa-miR-7849-3p, hsa-miR-7851-3p, hsa-miR-7852-3p, hsa-miR-7853-5p, hsa-miR-7854-3p, hsa-miR-7855-5p, hsa-miR-7856-5p,
hsa-miR-7974, hsa-miR-7976, hsa-miR-7977, hsa-miR-802, hsa-miR-8054, hsa-miR-8056, hsa-miR-8057, hsa-miR-8060, hsa-miR-8062, hsa-miR-8063, hsa-miR-8064, hsa-miR-8065, hsa-miR-8066, hsa-miR-8068, hsa-miR-8069, hsa-miR-8070, hsa-miR-8071, hsa-miR-8072, hsa-miR-8073, hsa-miR-8074, hsa-miR-8077, hsa-miR-8078, hsa-miR-8080, hsa-miR-8082, hsa-miR-8085,
hsa-miR-8089, hsa-miR-8485, hsa-miR-873-3p, hsa-miR-873-5p, hsa-miR-874-3p, hsa-miR-875-3p, hsa-miR-875-5p, hsa-miR-876-3p, hsa-miR-877-3p, hsa-miR-877-5p, hsa-miR-885-3p, hsa-miR-885-5p, hsa-miR-887-3p, hsa-miR-887-5p, hsa-miR-888-5p, hsa-miR-889-3p, hsa-miR-889-5p, hsa-miR-891a-3p, hsa-miR-891a-5p, hsa-miR-891b, hsa-miR-892a, hsa-miR-892b, hsa-miR-892c-3p, hsa-miR-892c-5p, hsa-miR-9-3p,
hsa-miR-9-5p, hsa-miR-920, hsa-miR-922, hsa-miR-924, hsa-miR-92a-1-5p, hsa-miR-92a-2-5p, hsa-miR-92a-3p, hsa-miR-92b-3p, hsa-miR-92b-5p, hsa-miR-93-3p, hsa-miR-93-5p, hsa-miR-933, hsa-miR-935, hsa-miR-936, hsa-miR-937-5p, hsa-miR-938, hsa-miR-939-3p, hsa-miR-939-5p, hsa-miR-940, hsa-miR-941, hsa-miR-942-5p, hsa-miR-944, hsa-miR-95-3p, hsa-miR-9500, hsa-miR-96-5p,
hsa-miR-98-3p, hsa-miR-98-5p, hsa-miR-99a-5p

microRNA set: Small cell lung cancer
